hsa-miR-758-5p
Homo sapiens, DIANA-TarBase v9

Targets supported by HITS-CLIP (580):
FAM219A, PTPN3, RAPGEF4, TSPAN5, BCAM, BCAN, SLF2, UGT8, SERINC3, PCNX1, RUNDC1, ELOVL7, ANP32E, PEX12, TRIM2, RIMS4, SEPSECS, TJP1, PPP3CB, LGALS3, CPD, APBB2, GMNN, ACTN1, B4GALT3,
PPIL2, FERMT2, SESTD1, REEP3, IFT172, GNAO1, ART3, CCDC66, KIAA0319L, MCTP1, PTPRF, CRIM1, ATP2B3, HUWE1, SNX13, ATXN1L, NEGR1, HDIP1, SMARCB1, TNPO3, PCDHA1, GNAZ, TRIO, COPA, AGO3,
SIK3, PIAS2, RPA1, SORCS2, MYO5A, SELENOK, PLD3, ATP2B4, ATL2, YPEL5, EMC1, EIF3L, LYST, OTUD1, MRE11, TM9SF1, KLHL13, DNAJC6, TXNDC16, PELI1, ZNF711, NF1, DAGLA, SFPQ, EDC4,
NTN4, SLITRK1, QPCT, TGFBR2, ABCA2, SORBS1, CNTNAP2, SYNPO2, ARFGEF1, NSUN2, MED15, LUC7L3, SCN2A, PCDH19, NEUROD6, SPAG9, SNX14, CEP43, GRB10, MTUS2, FOXJ3, PHYHIP, NT5DC3, PDE4B, ENSG00000256206,
PCDHAC2, PCDHA6, NXPH1, DLG1, HMGXB3, DCLK1, MAPKAPK5, TMEM178B, SLC30A4, GPI, AGAP1, MCM4, TENM1, SUPT6H, CHD9, WIPI1, MAT2A, LOC128125822, FBLN5, GSK3A, BBS4, PCDHAC1, PHIP, CBLL1, TRAPPC10,
SAMD4A, ZDHHC17, THRB, MYADM, MATR3, ERBIN, ACTN2, XPC, ENSG00000254692, WDR43, PEPD, WNK1, GSK3B, SOCS6, BRD3, SLC4A10, APEH, PDAP1, EIF4E, TBCEL, CTNNA2, WASHC2C, GLG1, MAP4K4, CADM2,
DOCK4, MAP4, GRIA1, VPS35, CDC5L, MGAT4B, BTG1, GAK, GTF2H1, PCDHA8, PIP4K2B, RALGAPB, NUP155, ILF2, FBXO28, SRGAP3, PPP2R1A, ALG9, VKORC1L1, ACTR3, RAB1B, TMEM144, BHLHE22, RBM26, SFXN3,
UBE2W, KANK3, PTEN, PKP4, MGRN1, TNS1, PAPLN, EXD2, RBM4B, ENSG00000267699, FN1, SETMAR, KY, ADCY3, CHMP4B, ABCE1, AHDC1, LRRTM2, VSTM2A, MTCH1, ACSL3, SLC37A3, RUSC1, KCNC2, USP28,
MTOR, RMND5A, RIMS1, MTMR12, SMURF2, TMEM87B, ETFDH, FAT4, BMERB1, FBXO30, TAOK1, NCKAP1, RNF44, ENSG00000268083, PIK3CA, EDIL3, ANKRD17, MAGI2, MBTPS1, PLN, STRBP, ABCA8, GUCY1A2, SERPINI1, DOCK3,
CASTOR2, SS18, SAMD4B, ANKLE2, SPTBN1, EIF4G3, BCL2L2-PABPN1, TBCK, ZFP91, CNKSR2, MARCHF6, ENSG00000289503, PCDHA10, PCDHA4, EEFSEC, UGP2, CCDC6, PPP6R3, DNM1, TMED5, CDS2, NBAS, CEP70, AP2M1, MAP7D1,
MYL12A, HNRNPL, CCT7, SMIM3, ERC2, NELL2, PLAA, ST7, SLC25A5, TRAP1, EP300, NEDD4, SUCLA2, ADD2, SLC5A6, PABPN1, THADA, DLG3, SLC9A6, DENND4B, SYT16, YME1L1, MYO6, LRP3, CACNA1E,
PLCB1, ASAP1, B3GALNT2, KLHL7, LUZP1, TRPC1, MX1, PDS5B, ENPP5, NAXE, ARSB, VTA1, STK24, WDR1, TUFM, HECW1, NCBP1, ARMCX5-GPRASP2, ALDOC, ATP8A2, MT-ND5, ATG2B, GPAT4, USP8, COPS8,
PCDHA11, IRS2, CRNKL1, FAM163B, MEX3B, TENT4B, VLDLR, BAP1, ENSG00000288671, BMAL2, ITFG1, TCP11L1, KIF21B, ACBD3, CYB5R3, APPBP2, ADIPOR2, CREBBP, RIMS2, SOSTDC1, ATP1A1, CSE1L, CYFIP1, SLC25A25, MGAT4C,
TMOD1, MYOM2, TM9SF2, NCAM2, SLC6A11, UBA52, OPCML, PLEKHA3, PHYHIPL, TUG1, CPE, PI4KA, LDB2, NONO, USP11, MDH1, EPB41L3, AHI1, PCDHA3, FRY, SLC1A2, TGM2, RBBP5, RBPJ, KDM3A,
SARS1, FMN2, PAFAH1B1, TMEM9, TANC2, HECTD4, RAB9B, SETD2, NLGN3, ASH1L, MSS51, EPHB1, CREB1, CAMSAP2, GRIK3, PTPRT, MYO1C, LMBR1L, SLC25A6, EIF4B, TMEM178A, ENSG00000261130, MXI1, ENSG00000285791, UNC13B,
BCL7A, PHC2, HNRNPA1, OGA, COL5A1, G3BP2, AKAP10, PDE8B, SYNE1, MYL12B, KIRREL3, CELSR3, PCDHA7, TCF4, NUP160, USP33, FBXO33, ZFX, ERBB4, BAIAP3, MAPK9, GTF3C2, FAM117B, SF3B1, LY6E,
NCOA1, CNR1, ASCC3, POLE3, PREP, SLC38A1, DAPK1, UBL5, ATP6V1F, PPP1R8, CADM3, ARMCX3, VAPA, STAG1, PTPRB, BPTF, KCNA3, ZDHHC5, STIM1, SMAP1, DOP1A, ELMO1, UBE2Q2, GNAI2, PURA,
GSG1L, ALDH1L1, PCDHA12, CHPF, TBK1, CBL, EXOC5, LGR4, CNOT1, CNOT6L, ATXN1, GRIN2B, ARHGEF11, SYNJ1, CACNB2, SHTN1, MAIP1, ZNF385D, BAG6, BTAF1, CALU, GIGYF1, ATF6B, OBI1, PCDHA9,
GLB1, ASTN1, PC, RBFOX2, LMBRD2, USP54, NDNF, CLPX, GPRASP3, MPDZ, ZCCHC8, FIG4, GCFC2, SCRN1, NDUFA8, HCN1, HAPSTR1, SCAF4, MAN2A1, PCDHA2, MCHR2, CNN3, ASXL1, UBAC2, AMD1,
MAP1B, INSIG2, ENSG00000258529, TBR1, GPATCH8, PCDHA5, IFFO2, ARSJ, ATP8A1, GLCCI1, AMPH, WWC2, FBXO3, TMEM101, LYL1, GRID1, LIN7C, RAB6B, WFS1, PLXND1, NFIA, CPEB3, GBF1, PIK3CB, PIGO,
FOXO3B, PLEKHA5, SMAD4, KCTD6, CENPX, ZSWIM3, GABRB1, CNTN1, COPB1, COPG1, TMED10, NECAB1, RASA2, MFN2, DOCK10, PIP4K2C, EBLN2, PTPRZ1, SPTLC2, SFXN5, UBA5, RYR2, CNP, USF3, ACACA,
AP1B1, VXN, HNRNPH2, CNIH1, WDR25, ICA1, PTP4A1, MTMR10, CCAR1, TMEM109, UBE2E1, SERP1, RANBP3L, STXBP5L, RANBP6, CPSF7, KBTBD7, RAB10, LRRK2, GPR180, ENSG00000288637, TICAM2, USP9Y, CERCAM, HERC1,
SYT7, HECTD1, STAU1, PCDHA13, CEP20, ALCAM, HNRNPD, GHITM, CMPK2, MSH6, TIMELESS, EIF2A, MEGF8, EIF4G1, PPP1CB, BSN, EPHA4, VCP, DDX46, AFF2, IKZF5, GDA, KLHL41, TMED7-TICAM2, DHCR7,
GRINA, NIF3L1, TOPBP1, TSPAN13, HIP1
